Organism: Homo sapiens
Source: miEAA, miRPathDB GO Biological process mature

microRNAs (1):
hsa-miR-6805-5p

microRNA set: negative regulation of protein glutathionylation
